microRNA set: Rictor
Species: Mus musculus
Database: miEAA, miRTarBase mature

microRNAs (15):
mmu-miR-132-3p, mmu-miR-149-5p, mmu-miR-155-5p, mmu-miR-15a-5p, mmu-miR-194-5p, mmu-miR-212-3p, mmu-miR-212-5p, mmu-miR-24-3p, mmu-miR-329-3p, mmu-miR-340-5p, mmu-miR-34b-5p, mmu-miR-362-3p, mmu-miR-362-5p, mmu-miR-377-3p, mmu-miR-9-5p
